Organism: Homo sapiens
Source: miEAA, NPInter mature

microRNAs (58):
- hsa-miR-105-3p
- hsa-miR-1246
- hsa-miR-1270
- hsa-miR-129-2-3p
- hsa-miR-129-5p
- hsa-miR-1290
- hsa-miR-1299
- hsa-miR-1323
- hsa-miR-133b
- hsa-miR-135a-3p
- hsa-miR-182-3p
- hsa-miR-183-3p
- hsa-miR-186-3p
- hsa-miR-1914-3p
- hsa-miR-206
- hsa-miR-21-3p
- hsa-miR-30b-3p
- hsa-miR-30d-3p
- hsa-miR-30e-3p
- hsa-miR-3139
- hsa-miR-3144-3p
- hsa-miR-3148
- hsa-miR-3161
- hsa-miR-3184-5p
- hsa-miR-3188
- hsa-miR-32-3p
- hsa-miR-323a-3p
- hsa-miR-361-3p
- hsa-miR-370-3p
- hsa-miR-379-3p
- hsa-miR-380-3p
- hsa-miR-423-3p
- hsa-miR-425-3p
- hsa-miR-4266
- hsa-miR-4275
- hsa-miR-488-3p
- hsa-miR-490-3p
- hsa-miR-495-3p
- hsa-miR-512-3p
- hsa-miR-514a-3p
- hsa-miR-514b-3p
- hsa-miR-532-3p
- hsa-miR-542-3p
- hsa-miR-548a-3p
- hsa-miR-548d-3p
- hsa-miR-548e-3p
- hsa-miR-548f-3p
- hsa-miR-548g-3p
- hsa-miR-548o-3p
- hsa-miR-548x-3p
- hsa-miR-5688
- hsa-miR-583
- hsa-miR-593-3p
- hsa-miR-600
- hsa-miR-620
- hsa-miR-888-3p
- hsa-miR-93-3p
- hsa-miR-944

microRNA set: RPS27L
